Organism: Gallus gallus
Source: miEAA, miRBase Seed family mature

microRNAs (1):
- gga-miR-12219-3p

microRNA set: CAACCGC
